Gene list: Cholecalciferol
Species: Homo sapiens
Database: Harmonizome dataset CTD Gene-Chemical Interactions
Link: http://ctdbase.org/detail.go?type=chem&acc=D002762
Set type: chemical
Association: gene-chemical associations by manual literature curation
Measurement: association by literature curation

Genes (50):
MMP2, VDR, BCL2, ADM2, CYP2C9, CDK2, MGP, BECN1, BCL2L1, PARP1, CASP9, TXNIP, EIF4EBP1, SOX7, IL6, TNFRSF11B, BGLAP, CCNE1, RPS6, BMP2, SPARC, RAMP3, GJA1, IL10, IFNG,
SPP1, SLCO1A2, PML, SOX17, TGFB1, CYP3A5, RAMP1, RPS6KB1, CALCRL, RB1, CTNNB1, RARA, PIK3C3, RXRA, CYP3A4, PTH, CD14, RAMP2, WNT4, BAD, RXRB, H2AX, CDKN1B, CDKN1A, CYP2D6
